Gene set: positive regulation of transcription, DNA-templated (GO:0045893)
Species: Danio rerio
Database: FishEnrichr library GO Biological Process 2018
Set type: genes annotated to a Gene Ontology biological process

Genes (51):
aamdc, adcyap1a, adcyap1b, aire, alx1, brd4, cnbpa, dhx33, foxh1, foxo3a, foxo3b, gata1a, hey1, hey2, isl1a, jund, june, kdm8, LOC101882465, LOC571865, mef2ca, meox2a, meox2b, myb, myog,
nfatc3a, nfatc3b, nfe2, nr5a1b, nr5a2, nr5a5, pbx4, phf1, phf8, pprc1, prox2, rfx6, si:ch211-260e23, si:dkey-219c3, sox9a, sox9b, ss18, tead1a, tead1b, top2a, top2b, zbtb16b, zfhx3b, zfhx4, zgc:174574,
znf1001
